Organism: Gallus gallus
Source: Gene Ontology annotations
Aspect: biological process
Evidence codes: IEA electronic annotation

Genes annotated directly (1):
- SH3PXD2B (SH3 and PX domains 2B): involved in, IEA

GO term: osteoblast fate commitment
The commitment of mesenchymal cells to the specific cell fate of an osteoblast. An osteoblast is a bone-forming cell which secretes an extracellular matrix. Hydroxyapatite crystals are then deposited into the matrix to form bone.
Identifier: GO:0002051
Parent terms: is a cell fate commitment; part of osteoblast differentiation
